microRNA set: UGGCCCU
Species: Homo sapiens
Database: miEAA, miRBase Seed family mature

microRNAs (1):
hsa-miR-328-3p
